Gene list: SNUC5_LARGE_INTESTINE
Species: Homo sapiens
Database: Harmonizome dataset CCLE Cell Line Proteomics
Description: Colon Adenocarcinoma cell line (Cancer Cell Line Encyclopedia)
Link: https://depmap.org/portal/cell_line/SNUC5_LARGE_INTESTINE
Set type: cell line
Association: gene-cell line associations by differential expression of genes across cell lines
Measurement: protein expression by mass spectrometry

Genes (352):
BNIP1, CRIP1, NUDT15, NFIL3, TTI2, CHMP7, ERBB3, INA, ZNF687, FN3KRP, ANO10, IRF4, RBMS1, NQO1, RDX, SERPINB4, MAPT, FOXE1, COG1, HEATR5B, PSMB2, TUBB6, SEC14L1, NDE1, DPP9,
AP2M1, MIS12, DHFR, TYMS, BYSL, SLX9, GBE1, CRABP1, POGLUT1, TMEM51, SERPINB2, PIGH, PRKAG2, THUMPD3, ARIH2, YY1, CPT2, TNPO2, FRYL, CHMP2B, TMED1, DGKA, NDUFS8, ABHD17A, NEMP1,
TFB2M, NUDT1, DYNC1H1, BLOC1S1, IFIT1, UBE2Q1, UBE4B, SRP14, ASH1L, ATP2A3, FHOD1, RPUSD3, RXRB, RPL37A, NHEJ1, MARK1, TRIM14, POLDIP3, SASH3, ALS2, HLA-B, SF3B1, NCKAP5L, SLF2, NCAPD3,
HAGHL, DNAJB11, KDM1B, NR2C1, FASN, SNAP23, URB2, BTK, TXNL1, FBLN1, UBE3C, HGFAC, TUBE1, DDOST, CDC42EP4, PCCA, CCDC6, ZMIZ2, RAB43, PGK1, SKIC3, GPATCH8, COL18A1, DNAJC6, WDR6,
TMEM248, NCOA2, RIC8A, SHFL, ATP1A1, ACBD6, IGFBP3, TAF1, GBA1, DDX3Y, AKR1B1, COPZ2, KCTD9, ZNRF1, PRCP, POLE4, CD81, SFI1, SCAMP2, SACK1D, APC, TRO, NUDCD2, ATG4B, TECPR1,
AARS1, PNN, FRMD8, BTBD1, USP36, DECR2, CSDE1, YIF1A, NAXD, LRCH2, PI4KA, PSMC6, RTCB, SP4, TSPO, MAPK6, IKZF1, AMBRA1, USP25, HSD17B2, HNRNPK, USP13, TRPM7, COLGALT2, MRPL17,
FRMD4A, TM9SF3, FAF1, STK10, CLDN1, NUDC, LARP4, NTAQ1, TTC9C, ENO1, EPRS1, ATXN7L3B, VPS53, PITPNA, GOLGA4, ATG7, DLG1, SEPTIN9, CHCHD6, KDM4B, TOMM70, OTUD7B, GIGYF1, HDGFL3, NOL4,
VCP, NOL8, RPP30, COMMD6, COPS2, RRBP1, MAPRE3, TRIM28, ASCC1, KDM5D, NOLC1, LIFR, NISCH, ARAP1, ADAMTSL4, GTPBP1, APIP, HNF1A, STMN2, CNTLN, NR2F1, ADGRF1, CPOX, RPL22, EMC8,
DHX32, HSPA2, SMARCD1, CCN3, RAB11B, MPV17, PNPT1, ZMAT3, BRD9, ATE1, SHC1, PSMD8, ORC6, WASHC4, XRCC5, MRPL1, WDR54, UBE2H, PODXL2, MYH2, RILPL1, PFKFB3, B3GLCT, DUS2, SDHD,
ATP6V1D, TFG, HNRNPM, ESAM, TIMMDC1, CISD1, GPANK1, CASZ1, UBR1, PDE1C, BRIX1, PLCB3, ZC2HC1A, NDUFA9, ACP3, CTNND1, HEATR3, AFDN, ESYT1, DCTN6, CDK5, VAPA, CDC40, NDUFS2, MRPL10,
AHR, ATPAF2, FGD6, MAD1L1, MYL9, NGDN, INTS5, RPS29, CLCN3, HSPA1A, EVI2B, STAT2, DNAL1, CD2AP, CDC42EP2, CRIP2, COL6A2, CC2D1A, WDR7, SDHC, GARS1, TOP2A, SERPINB5, CDH2, KANK2,
TEAD4, FAHD2B, RBM14, PPP2R5A, DLAT, SNX2, NFYA, GOLGA7B, ASCC3, ATP7A, TCOF1, DNAJC7, LSM1, HASPIN, AHNAK, YIPF3, PNP, TCHH, CCDC97, UBR2, APRT, SLIRP, ARID2, ZC3H14, EXD2,
BPNT1, EMC2, CREBBP, UBE2E1, SLC30A9, SPAG5, RPL23A, CC2D1B, CTSA, SKA3, CDK12, PHB2, NSMCE2, AGPS, SWAP70, DYNC1LI1, NUCLEOLIN, CARD8, PIP4K2C, A2M, MAP4, B2M, COA3, HNRNPF, PALLD,
ARFGEF2, RPS6KA6, MAN2B2, MCM2, NFATC1, DESI1, PSEN2, METTL9, GAPDH, KHSRP, NSUN6, MRPS26, DUSP12, BCL3, MRTFB, TIAL1, PARP14, MX2, INTS3, TP53INP2, PTTG1, ARL3, RANGRF, DDX17, SNCA,
EMC4, NOCT
